Organism: Homo sapiens
Source: Harmonizome dataset COMPARTMENTS Curated Protein Localization Evidence Scores
Set type: cellular component
Association: protein-cellular component associations by integrating evidence from manual literature curation
Measurement: association by literature curation

Genes (9):
LRWD1, ORC6, ORC4, ORC5, ORC2, ORC3, ORC1, REPIN1, MCM2

Set: origin recognition complex
A multisubunit complex that is located at the replication origins of a chromosome. (Gene Ontology, GO_0000808)
